Organism: Homo sapiens
Source: Comparative Toxicogenomics Database

Therapeutic target genes (3):
- TNFRSF11B (TNF receptor superfamily member 11b): PMID 15845617
- CALCR (calcitonin receptor): PMID 18627265
- CALCA (calcitonin related polypeptide alpha): PMID 1115441, 12637657

Marker or mechanism genes (10):
- CASR (calcium sensing receptor): PMID 9011580
- CYP24A1 (cytochrome P450 family 24 subfamily A member 1): PMID 22337913
- CYP27B1 (cytochrome P450 family 27 subfamily B member 1): PMID 20427501
- IL6 (interleukin 6): PMID 10638776
- KL (klotho): PMID 17710231
- PTH (parathyroid hormone): PMID 10638776, 12399635, 17164314, 4004906, 7891547
- PTHLH (parathyroid hormone like hormone): PMID 10638776, 11054717, 12358896, 3616618
- SLC34A1 (solute carrier family 34 member 1): PMID 9560283
- TNF (tumor necrosis factor): PMID 10638776
- TNFSF11 (TNF superfamily member 11): PMID 15845617

Disease: Hypercalcemia
Identifier: MESH:D006934
